GO term: triglyceride-rich lipoprotein particle clearance
Species: Macaca mulatta
Database: Gene Ontology annotations
Description: The process in which a triglyceride-rich lipoprotein particle is removed from the blood via receptor-mediated endocytosis and its constituent parts degraded.
Identifier: GO:0071830
Parent terms: is a plasma lipoprotein particle clearance
Child terms with annotated genes: chylomicron remnant clearance (3); intermediate-density lipoprotein particle clearance (1)
Aspect: biological process
Evidence codes: IEA electronic annotation; ISS sequence or structural similarity

Genes annotated directly (1):
- APOE (apolipoprotein E): involved in, IEA; ISS

Further genes annotated to more specific terms (2):
- APOC1 (apolipoprotein C1)
- APOC2 (apolipoprotein C2)
